Gene list: endocytic recycling (GO:0032456)
Species: Drosophila melanogaster
Database: FlyEnrichr library GO Biological Process GeneRIF Predicted zscore
Set type: genes predicted for the term from their co-expression with genes already linked to it

Genes (19):
- babo (baboon)
- Brf (Brf RNA polymerase III subunit)
- cos (costa)
- Cyfip (Cytoplasmic FMR1 interacting protein)
- Dark (Death-associated APAF1-related killer)
- DIP2 (DISCO Interacting Protein 2)
- disp (dispatched)
- enok (enoki mushroom)
- Ge-1 (Ge-1)
- gig (gigas)
- Kdm2 (Lysine demethylase 2)
- kug (kugelei)
- msps (mini spindles)
- Nipped-A (Nipped-A)
- Pak (p21-activated kinase)
- pds5 (precocious dissociation of sisters 5)
- Sos (Son of sevenless)
- Src42A (Src oncogene at 42A)
- Wnt5 (Wnt oncogene analog 5)
